Organism: Danio rerio
Source: Gene Ontology annotations
Aspect: biological process
Evidence codes: IBA biological aspect of ancestor

Genes annotated directly (1):
- kif11 (kinesin family member 11): involved in, IBA

Further genes annotated to more specific terms (3):
aurkb, ewsr1a, kif23

GO term: spindle elongation
The cell cycle process in which the distance is lengthened between poles of the spindle.
Identifier: GO:0051231
Parent terms: is a microtubule-based process; is a cell cycle process; part of spindle organization; part of nuclear chromosome segregation
Child terms with annotated genes: mitotic spindle elongation (3)
